Organism: Homo sapiens
Source: miEAA, miRBase Seed family mature

microRNAs (1):
- hsa-miR-150-5p

microRNA set: CUCCCAA
